Organism: Bos taurus
Source: Gene Ontology annotations
Aspect: molecular function
Evidence codes: IBA biological aspect of ancestor; IDA direct assay; IEA electronic annotation; ISS sequence or structural similarity

Genes annotated directly (3):
- H1-2 (H1.2 linker histone, cluster member): enables, IEA; ISS
- H1-8 (H1.8 linker histone): enables, IDA PMID:22898029; IEA; ISS
- LMNTD2 (lamin tail domain containing 2): enables, IBA

Genes annotated directly: enables, IEA (50):
- A0A3Q1LNX0
- A0AAA9RXV7
- A0AAA9RY85
- A0AAA9S2K6
- A0AAA9S9E6
- A0AAA9SR86
- A0AAA9SZG7
- A0AAA9TDR2
- A0AAA9TJG5
- A0AAA9TKM2
- A0AAA9TPY5
- A0ABI0NJH9
- A0ABI0NRB4
- A0ABI0NUH6
- A0ABI0NWC0
- A0ABI0P0R8
- A0ABI0P367
- H1-0 (H1.0 linker histone)
- H1-1 (H1.1 linker histone, cluster member)
- H1-10 (H1.10 linker histone)
- H1-12 (H1.12 linker histone, cluster member)
- H1-3 (H1.3 linker histone, cluster member)
- H1-4 (H1.4 linker histone, cluster member)
- H1-5 (H1.5 linker histone, cluster member)
- H1-6 (H1.6 linker histone, cluster member)
- H2AC1 (H2A clustered histone 1)
- H2AC25 (H2A clustered histone 25)
- H2AL1Q (H2A.L variant histone 1Q)
- H2AX (H2A.X variant histone)
- H2B (histone H2B-like)
- H2BC1 (H2B clustered histone 1)
- H2BC11 (H2B clustered histone 11)
- H2BC3 (H2B clustered histone 3)
- H2BC5 (H2B clustered histone 5)
- H2BN1 (H2B.N variant histone 1)
- H4C14 (H4 clustered histone 14)
- LOC100297725 (H3 histone, family 3A-like)
- LOC107131385 (histone H2B type 2-E-like)
- LOC107132619 (histone H2B type 1-C/E/F/G/I-like)
- LOC132345710 (histone H2B type 1-C/E/F/G/I-like)
- LOC132346307 (histone H2A.N-like)
- LOC132346643 (histone H2B type 2-K1-like)
- LOC526789 (uncharacterized LOC526789)
- LOC528006 (histone H2A-Bbd (H2A Barr body-deficient)-like)
- LOC616431 (late histone H2B.L4)
- LOC619094 (histone H4-like)
- LOC782601 (histone H3-like centromeric protein A)
- MACROH2A1 (macroH2A.1 histone)
- MACROH2A2 (macroH2A.2 histone)
- NEFH (neurofilament heavy chain)

Genes annotated directly: enables, IEA; IBA (54):
A0A3Q1LMR9, A0A3Q1M1Z1, A0A3Q1M588, A0A3Q1MJQ1, CENPA, E1B7N2, F1MJU1, F1MXH9, G3MWH4, G3N080, G3N081, G3N0F3, G3N2A3, G5E6E8, H2AC10, H2AC12, H2AC20, H2AC21, H2AC6, H2AJ, H2AL3, H2AZ1, H2AZ2, H2BC12, H2BC15,
H2BC26, H2BK1, H3-3A, H3-3D, H3-4, H3-5, H4C12, H4C2, HIST1H4D, HIST2H3D, LOC100301024, LOC100847716, LOC107131556, LOC115945178, LOC132344729, LOC132344755, LOC523458, LOC524236, LOC525863, LOC526226, LOC613345, LOC614881, LOC781224, P0C0S9, P62803,
P62808, P68432, P84227, SUBH2BV

GO term: structural constituent of chromatin
The action of a molecule that contributes to the structural integrity of chromatin.
Identifier: GO:0030527
Parent terms: is a structural molecule activity
